Organism: Mus musculus
Source: CellMarker 2.0
Tissue: Undefined
Condition: normal

Marker genes (1):
- Gfap (glial fibrillary acidic protein): experiment (PMID 33436375)

Cell type: Astrocyte, Undefined
Cell Ontology: CL:0000127
Papers: CSF SERPINA3 Levels Are Elevated in Patients With Progressive MS. Neurology(R) neuroimmunology & neuroinflammation 2021 (PMID 33436375)
